# protein farnesyltransferase activity

Organism: Caenorhabditis elegans
Source: Gene Ontology annotations
Aspect: molecular function
Evidence codes: IBA biological aspect of ancestor; IDA direct assay; IEA electronic annotation

Catalysis of the reaction: L-cysteinyl-[protein] + (2E,6E)-farnesyl diphosphate = S-(2E,6E)-farnesyl-L-cysteinyl-[protein] + diphosphate.

Genes annotated directly (2):
- fnta-1 (Protein farnesyltransferase/geranylgeranyltransferase type-1 subunit alpha): enables, IDA PMID:36561140; IEA
- fntb-1 (Protein farnesyltransferase subunit beta): contributes to, IBA | enables, IEA

Identifier: GO:0004660
Synonyms: protein-cysteine farnesyltransferase activity
Parent terms: is a protein prenyltransferase activity
